Organism: Pseudomonas aeruginosa PAO1
Source: Gene Ontology annotations
Aspect: molecular function
Evidence codes: IDA direct assay; IEA electronic annotation

Genes annotated directly (1):
- hutG: enables, IDA PMID:16475788; IEA

GO term: N-formylglutamate deformylase activity
Catalysis of the reaction: N-formyl-L-glutamate + H2O = L-glutamate + formate.
Identifier: GO:0050129
Parent terms: is a hydrolase activity, acting on carbon-nitrogen (but not peptide) bonds, in linear amides
